Gene set: alpha-actinin binding
Species: Homo sapiens
Database: Harmonizome dataset GO Molecular Function Annotations 2015
Description: Interacting selectively and non-covalently with alpha-actinin, one of a family of proteins that cross-link F-actin as antiparallel homodimers. Alpha-actinin has a molecular mass of 93-103 KDa; at the N-terminus there are two calponin homology domains, at the C-terminus there are two EF-hands. These two domains are connected by the rod domain. This domain is formed by triple-helical spectrin repeats. (Gene Ontology, GO_0051393)
Link: http://amigo.geneontology.org/amigo/term/GO:0051393
Set type: molecular function

Genes (22):
SYNPO2, PKD2, TTN, MAGI1, MYOT, RARA, CACNA1D, PPARG, PKD2L1, KCNA5, LDB3, CACNA1C, XIRP2, MYPN, PDLIM2, LRRC10, PALLD, NPHS1, NRAP, KCNN2, ITGB1, DAG1
